Organism: Homo sapiens
Source: Harmonizome dataset GO Biological Process Annotations 2023
Set type: biological process
Association: gene-biological process associations from curated gene annotations
Measurement: association by literature curation

Genes (8):
- DNPH1 (2'-deoxynucleoside 5'-phosphate N-hydrolase 1)
- HINT1 (histidine triad nucleotide binding protein 1)
- NT5C1B (5'-nucleotidase, cytosolic IB)
- NUDT12 (nudix hydrolase 12)
- NUDT13 (nudix hydrolase 13)
- NUDT15 (nudix hydrolase 15)
- NUDT17 (nudix hydrolase 17)
- SARM1 (sterile alpha and TIR motif containing 1)

Gene list: purine nucleotide catabolic process
The chemical reactions and pathways resulting in the breakdown of a purine nucleotide, a compound consisting of nucleoside (a purine base linked to a deoxyribose or ribose sugar) esterified with a phosphate group at either the 3' or 5'-hydroxyl group of the sugar. (Gene Ontology, GO_0006195)
Link: http://amigo.geneontology.org/amigo/term/GO_0006195
